GO term: oxaloacetate tautomerase activity
Species: Rattus norvegicus
Database: Gene Ontology annotations
Description: Catalysis of the reaction: oxaloacetate = enol-oxaloacetate.
Identifier: GO:0050163
Parent terms: is a intramolecular oxidoreductase activity, interconverting keto- and enol-groups
Aspect: molecular function
Evidence codes: IEA electronic annotation; ISO sequence orthology; ISS sequence or structural similarity

Genes annotated directly (2):
- Fahd2a (fumarylacetoacetate hydrolase domain containing 2A): enables, IEA; ISS; ISO
- Fahd1 (fumarylacetoacetate hydrolase domain containing 1): enables, IEA; ISS; ISO
